# sensory perception of pain

Organism: Homo sapiens
Source: Harmonizome dataset GO Biological Process Annotations 2015
Set type: biological process

The series of events required for an organism to receive a painful stimulus, convert it to a molecular signal, and recognize and characterize the signal. Pain is medically defined as the physical sensation of discomfort or distress caused by injury or illness, so can hence be described as a harmful stimulus which signals current (or impending) tissue damage. Pain may come from extremes of temperature, mechanical damage, electricity or from noxious chemical substances. This is a neurological process. (Gene Ontology, GO_0019233)

Genes (54):
PENK, MAPK3, NGF, HOXD1, MME, GRM1, CDK5, OPRL1, IL1RN, EDNRB, P2RX7, NPY1R, DLG2, KCNK4, EDN1, MRGPRX2, POMK, CNR2, P2RY1, MAPK1, RETREG1, CHRNB2, GIP, BDKRB1, P2RX4,
KCNA2, CNR1, ADRB1, HOXB8, EDNRA, NDN, UCHL1, ALOXE3, ADCYAP1, IL12B, MC1R, AQP1, TAC1, PTGS2, MECP2, NMU, NIPSNAP1, KCNIP3, OPRM1, CHRNA4, IAPP, OPRK1, SCN10A, GRIN1, PROK2,
GRIN2A, NLGN2, OPRD1, SCN3B

Link: http://amigo.geneontology.org/amigo/term/GO:0019233
